Organism: Caenorhabditis elegans
Source: Gene Ontology annotations
Aspect: molecular function
Evidence codes: IBA biological aspect of ancestor

Genes annotated directly (1):
- Y92H12A.2 (E3 ubiquitin-protein ligase;HECT-type E3 ubiquitin transferase): enables, IBA

GO term: sodium channel inhibitor activity
Binds to and stops, prevents, or reduces the activity of a sodium channel.
Identifier: GO:0019871
Parent terms: is a ion channel inhibitor activity; is a sodium channel regulator activity
